Organism: Homo sapiens
Source: miEAA, miRPathDB Reactome mature

microRNAs (6):
- hsa-miR-200c-5p
- hsa-miR-301a-5p
- hsa-miR-550a-3p
- hsa-miR-186-5p
- hsa-miR-378a-3p
- hsa-miR-92a-3p

microRNA set: Anchoring of the basal body to the plasma membrane
